Organism: Aspergillus nidulans FGSC A4
Source: Gene Ontology annotations
Aspect: biological process
Evidence codes: IBA biological aspect of ancestor; IMP mutant phenotype

Genes annotated directly (1):
- ANIA_03112 (protein ugmA): involved in, IBA | acts upstream of or within, IMP PMID:18935967

Further genes annotated to more specific terms (12):
- ags1 (alpha-1,3-glucan synthase agsB)
- ags2 (alpha-1,3-glucan synthase agsA)
- ANIA_03729 (1,3-beta-D-glucan synthase)
- ANIA_03730 (1,3-beta-glucanosyltransferase gelC)
- ANIA_06571 (alpha-mannosyltransferase)
- ANIA_06857 (alpha-mannosyltransferase)
- ANIA_07511 (1,3-beta-glucanosyltransferase gelE)
- ANIA_08846 (SMI1/KNR4 family protein)
- ANIA_11152 (glycoside hydrolase family 72 protein)
- cwh41 (mannosyl-oligosaccharide glucosidase)
- gel1 (1,3-beta-glucanosyltransferase gel1)
- gel2 (1,3-beta-glucanosyltransferase gel2)

GO term: cell wall polysaccharide biosynthetic process
The chemical reactions and pathways resulting in the formation of a polysaccharide destined to form part of a cell wall.
Identifier: GO:0070592
Synonyms: cell wall polysaccharide anabolism; cell wall polysaccharide biosynthesis; cell wall polysaccharide synthesis
Parent terms: is a polysaccharide biosynthetic process; is a cell wall polysaccharide metabolic process; is a cell wall macromolecule biosynthetic process
Child terms with annotated genes: cell wall beta-glucan biosynthetic process (7); mannan biosynthetic process (2); fungal-type cell wall polysaccharide biosynthetic process (10); cell wall (1->3)-alpha-glucan biosynthetic process (2)
